Compounds and their targets, Probes & Drugs
Organism: Homo sapiens
Each line gives the genes, then the name.

AMPC (biochemical pActivity 4.4); SMN1 (biochemical pActivity 5.2) -> PD226162
AMPC (biochemical pActivity 4.45) -> WAY-355757
AMPC (biochemical pActivity 4.45) -> N-Benzyl-6-chloropyrimidin-4-amine
AMPC (biochemical pActivity 4.45) -> PD222562
AMPC (biochemical pActivity 4.45) -> PD228818
AMPC (biochemical pActivity 4.45); CNR1 (biochemical pActivity 5.41); GPR55 (biochemical pActivity 5.38) -> ML192 Analog
AMPC (biochemical pActivity 4.45); FTL (biochemical pActivity 4.5) -> WAY-297788
AMPC (biochemical pActivity 4.45); HPGD (biochemical pActivity 5.4) -> PD230598
AMPC (biochemical pActivity 4.45); KMT2A (biochemical pActivity 4.6); MEN1 (biochemical pActivity 4.6) -> WYE-175768
AMPC (biochemical pActivity 4.5) -> WAY-341003
AMPC (biochemical pActivity 4.5) -> WAY-297561
AMPC (biochemical pActivity 4.5); GAA (biochemical pActivity 4.95); FTL (biochemical pActivity 4.55) -> PD227316
AMPC (biochemical pActivity 4.5); HSF1 (cellular pActivity 4.49) -> WAY-227469
AMPC (biochemical pActivity 4.5); RORC (biochemical pActivity 4.9) -> WAY-353102
AMPC (biochemical pActivity 4.5); TGR (biochemical pActivity 4.3) -> WAY-332031
AMPC (biochemical pActivity 4.55) -> WAY-271657
AMPC (biochemical pActivity 4.55) -> WAY-305000
AMPC (biochemical pActivity 4.55) -> WAY-302997
AMPC (biochemical pActivity 4.55) -> WAY-311030
AMPC (biochemical pActivity 4.55) -> PD206958
AMPC (biochemical pActivity 4.55) -> PD232858
AMPC (biochemical pActivity 4.55) -> PD233300
AMPC (biochemical pActivity 4.55); ALDH1A1 (biochemical pActivity 4.4) -> WAY-333002
AMPC (biochemical pActivity 4.55); FTL (biochemical pActivity 4.5) -> WAY-340560
AMPC (biochemical pActivity 4.55); GAA (biochemical pActivity 4.45) -> PD227956
AMPC (biochemical pActivity 4.55); GLA (biochemical pActivity 4.55); LMNA (biochemical pActivity 5.25) -> WAY-381581
AMPC (biochemical pActivity 4.55); NS1 (biochemical pActivity 4.75) -> WAY-313992
AMPC (biochemical pActivity 4.55); RORC (biochemical pActivity 5.3); LMNA (biochemical pActivity 7.65) -> PD227698
AMPC (biochemical pActivity 4.55); TAAR1 (cellular pActivity 5.08) -> CL-92032
AMPC (biochemical pActivity 4.55); TSHR (biochemical pActivity 5.4); TGR (biochemical pActivity 4.25) -> WAY-388376
AMPC (biochemical pActivity 4.6) -> CL-342376
AMPC (biochemical pActivity 4.6) -> WAY-345594
AMPC (biochemical pActivity 4.6) -> PD226363
AMPC (biochemical pActivity 4.6) -> PD232063
AMPC (biochemical pActivity 4.6); CAWG_05553 (cellular pActivity 5.64) -> PD231897
AMPC (biochemical pActivity 4.6); FTL (biochemical pActivity 4.65); TP53 (biochemical pActivity 7.4) -> PD233520
AMPC (biochemical pActivity 4.6); HTT (biochemical pActivity 5.25) -> PD228230
AMPC (biochemical pActivity 4.6); IMPA1 (biochemical pActivity 4.85) -> GI-578224
AMPC (biochemical pActivity 4.6); MAPT (biochemical pActivity 4.65) -> PD233391
AMPC (biochemical pActivity 4.6); TP53 (biochemical pActivity 5.8) -> WAY-331985
